Phenotype: Beevor's sign
Species: Homo sapiens
Database: Human Phenotype Ontology gene annotations
Description: Weakness of the inferior portion of the rectus abdominal muscle, which is ascertained clinically as follows. When a patient sits up or raises the head from a recumbent position, the umbilicus is displaced toward the head. This is the result of paralysis of the inferior portion of the rectus abdominal muscle, so that the upper fibers predominate pulling upwards the umbilicus.
Identifier: HP:0030664
Parent terms: is a Abdominal wall muscle weakness

Genes with this phenotype in their diseases (5):
- DNMT3B (DNA methyltransferase 3 beta): Facioscapulohumeral dystrophy (ORPHA:269, frequent)
- DUX4 (double homeobox 4): Facioscapulohumeral dystrophy (ORPHA:269, frequent)
- DUX4L1 (double homeobox 4 like 1 (pseudogene)): Facioscapulohumeral dystrophy (ORPHA:269, frequent)
- FRG1 (FSHD region gene 1): facioscapulohumeral muscular dystrophy 1 (OMIM:158900); Facioscapulohumeral dystrophy (ORPHA:269, frequent)
- SMCHD1 (structural maintenance of chromosomes flexible hinge domain containing 1): facioscapulohumeral muscular dystrophy 2 (OMIM:158901, 12/18); Facioscapulohumeral dystrophy (ORPHA:269, frequent)
